nuclear origin of replication recognition complex
Saccharomyces cerevisiae S288C, Gene Ontology annotations

A multisubunit complex that is located at the replication origins of a chromosome in the nucleus.

Identifier: GO:0005664
Synonyms: eukaryotic ORC; nuclear ORC
Parent terms: is a origin recognition complex; is a nuclear protein-containing complex; part of nuclear chromosome
Aspect: cellular component
Evidence codes: IBA biological aspect of ancestor; IDA direct assay; IEA electronic annotation; IMP mutant phenotype; IPI physical interaction

Genes annotated directly (6):
- ORC1 (origin recognition complex subunit 1): part of, IPI PMID:27148210; IDA PMID:9372948; IMP PMID:9372948; IBA
- ORC2 (origin recognition complex subunit 2): part of, IPI PMID:27148210; IDA PMID:9372948; IMP PMID:9372948; IBA
- ORC3 (origin recognition complex subunit 3): part of, IPI PMID:27148210; IDA PMID:9372948; IMP PMID:9372948; IEA; 1 more
- ORC4 (origin recognition complex subunit 4): part of, IPI PMID:27148210; IDA PMID:9372948; IMP PMID:9372948; IBA
- ORC5 (origin recognition complex subunit 5): part of, IPI PMID:27148210; IDA PMID:9372948; IMP PMID:9372948; IBA
- ORC6 (origin recognition complex subunit 6): part of, IPI PMID:27148210; IDA PMID:9372948; IMP PMID:9372948; IEA
